# oxidoreductase activity, acting on the CH-NH group of donors

Organism: Pseudomonas aeruginosa PAO1
Source: Gene Ontology annotations
Aspect: molecular function
Evidence codes: IEA electronic annotation

Catalysis of an oxidation-reduction (redox) reaction in which a CH-NH group acts as a hydrogen or electron donor and reduces a hydrogen or electron acceptor.

Genes annotated directly (1):
- PA3456 (tRNA 5-methylaminomethyl-2-thiouridine biosynthesis bifunctional protein MnmC): enables, IEA

Further genes annotated to more specific terms (22):
- dgcA (dimethylglycine catabolism protein DgcA)
- dgcB (dimethylglycine catabolism protein DgcB)
- folA (dihydrofolate reductase)
- folD (bifunctional 5,10-methylene-tetrahydrofolate dehydrogenase/ 5,10-methylene-tetrahydrofolate cyclohydrolase)
- folM (short-chain dehydrogenase)
- hpaC (4-hydroxyphenylacetate 3-monooxygenase small subunit)
- metF (5,10-methylenetetrahydrofolate reductase)
- msuE (FMN reductase MsuE)
- PA0741 (hypothetical protein)
- PA1204 (NAD(P)H-dependent FMN reductase)
- PA1252 (bifunctional Delta(1)-pyrroline-2-carboxylate/Delta(1)-piperideine-2-carboxylate reductase)
- PA1644 (hypothetical protein)
- PA2280 (hypothetical protein)
- PA2806 (7-cyano-7-deazaguanine reductase)
- PA2953 (electron transfer flavoprotein-ubiquinone oxidoreductase)
- PA3446 (NAD(P)H-dependent FMN reductase)
- proC (pyrroline-5-carboxylate reductase)
- putA (bifunctional proline dehydrogenase/pyrroline-5-carboxylate dehydrogenase)
- soxA (sarcosine oxidase subunit alpha)
- soxB (sarcosine oxidase subunit beta)
- soxD (sarcosine oxidase subunit delta)
- soxG (sarcosine oxidase subunit gamma)

Identifier: GO:0016645
Parent terms: is a oxidoreductase activity
Child terms with annotated genes: oxidoreductase activity, acting on the CH-NH group of donors, NAD or NADP as acceptor (14); oxidoreductase activity, acting on the CH-NH group of donors, oxygen as acceptor (6); oxidoreductase activity, acting on the CH-NH group of donors, quinone or similar compound as acceptor (2); oxidoreductase activity, acting on the CH-NH group of donors, flavin as acceptor (2)
